GO0000910 cytokinesis
Rattus norvegicus, miEAA, miRWalk GO mature

microRNAs (4):
rno-miR-335 rno-miR-212-3p rno-miR-132-3p rno-miR-494-3p
